Organism: Homo sapiens
Source: Harmonizome dataset ENCODE Transcription Factor Binding Site Profiles
Set type: transcription factor binding site profile
Association: gene-transcription factor binding site profile associations by binding of transcription factor near transcription start site of gene in cell line
Measurement: transcription factor DNA-binding by ChIP-seq

Genes (2594):
TSPAN4 EIF2S1 CAHM PSMA3-AS1 ATXN2L UBXN8 TIRAP MMP2 ACAP3 PCNX4 SNORA31 RPS3A HMGB2 RAD21-AS1 ZMYM2 EFCAB7 CENPH EPC1 NUDT4 SETD5 STAT1 DGAT1 RAB11B CLPTM1 FAABTP
CHSY1 SEMA4C TNP2 TRABD CALCB CTTN MICALL2 HSPA6 SIX5 PPIB NOL11 GSK3A BUD31 LSM12 MIDEAS AP5S1 SERPINB8 ZFAS1 G3BP1 RMRP RNF44 ALOXE3 IQCB1 LIAS CHKA
KDM3A IPMK MAP3K12 DDX27 RBM4 MIR4505 GIPC1 SNX3 AIG1 GGH SH3BP2 UBE2I RND1 B4GALT5 MAVS ZC3HAV1 LARS1 LOC286059 YPEL5 FHIP1A IL1RAP ESCO1 TSSC4 SRXN1 OGT
TUT4 RPL13 SCMH1 NDUFA1 GCKR MAD2L1BP CUL1 H2AC11 ZFYVE27 MIR1915 PEX3 RNF41 ADPGK EPS8 LRIF1 PCSK4 PCNA CYP2W1 CHMP4A VPS45 H2AC12 NARS2 LOC100499194 AURKA ACOT2
MTHFD1L CBX4 CDIP1 ATG16L1 SCN2B SNORD49A APBA3 MRPS11 FASTKD5 ACTN1 MRPL54 CD68 ZNF460 ANKRD1 OTUD7B TMEM205 RASSF4 LRIG1 NSMCE2 JDP2 CLMP ESYT2 AVPI1 PPP4R3B GPR108
SNX5 GARS1 POC1A ALDH7A1 ANKRD42 KLHL21 MIMT1 NDFIP1 SNORD12C SLC7A1 MAP2K7 IPO4 PMM1 KAAG1 CHAC1 BATF3 BEST1 MC1R ZHX2 MIR143 OPLAH ASS1 MAZ ZNF24 ABCD3
OCRL MIR376B ATP6V1D SLC25A12 HAUS6 SERPINF1 MIR4437 NR1D1 CNOT2 LCN2 WDR89 SH2B3 RPS27 CIRBP-AS1 HOXC13 ITSN2 H6PD CCDC148 NAMPT FBXO33 MIR3928 SLC7A5 ELP3 OSER1 STRIP1
PYROXD1 ZNF549 MIR4658 CDT1 AGXT MAP2K3 TMBIM1 NBR2 SUN2 RNASE2CP TTC14 SLC38A2 SLC16A5 SEPHS2 ADAM28 APOL6 LSM14A MREG TPD52L2 FLJ33534 HEBP1 MST1 CPB2 CD164 YTHDC1
METTL14 ASNS FTL C1orf174 PCK2 APOC1P1 LMBR1L PPIF APRT PRMT1 QKI ABCC1 HNRNPF RPS11 CASS4 RNF40 ZNF721 KLHL27 DDIAS HSD17B4 TSPYL2 SMARCAD1 CSNK1G3 PPME1 EIF4H
H2AZ2 DNM1L NDUFAF7 FAS EIF3D CEBPA PGK1 DUS4L PMPCB RHPN1 RGR UPP1 NIPA2 LAMTOR4 CDC123 OXNAD1 SKA3 TPX2 YBX3 CLCN4 PHYKPL UBE2F PCNX3 CEBPZ ERP29
CRIPT TMEM140 CCNG2 CASP9 SERPINC1 SECISBP2 FRY GTPBP10 SNAPC5 SNRPE KIAA1328 RNF167 SNORD72 EFNB1 ZBTB21 PRMT9 ELOVL3 PHB2 VEGFD PHGDH BTF3L4 ZC2HC1A LINC01121 LOC285847 TBP
CEP57 PSMD8 EIF1 RBBP8 PKIG CPSF4L RRAS CACYBP AP2A1 PPIL4 KLF10 PDK1 MDP1 CDK5RAP1 ZC3H7A PRCC UPK3A HINT3 ADIPOR1 SNORD12 MLXIP SLC67A2 GMEB2 TRIP4 LOC148709
CASK CHGA LOC100652770 RETSAT PABPN1 C19orf73 KBTBD3 RAB2A FOXM1 ZACN SOAT1 SDHAF3 ACD EXT1 PROS1 PPP1R15B NEMP2 ZNF221 RHOQ SPPL2A SARM1 CDK13 STXBP4 SGO2 KPNB1
NCOA5 LMBRD1 RAB20 FHIP1B TMEM170B SNORD12B LOC145783 PPM1B DNASE1L3 NDUFAF8 DTD2 PRKN POLR3E LINC00479 NAT10 RPL23A MIR199B ACOX3 TXNDC12 DTYMK PGLS HGSNAT SPATA31G1 COL20A1 ATG2A
SSC4D SHE USP2 NFE2L2 UQCRB AMZ2 TARBP2 ANLN TMX4 MAP3K5 AKAP9 PCGF1 GRB10 PDS5A STAT3 PJVK ERLIN2 UCMA ORM2 ARID3A INTS15 HBP1 GPLD1 PLK4 NSL1
IGFLR1 TOR1AIP2 H2AC13 PSMB5 MORC4 NUDT3 RAB5IF MXD1 LMF2 ADH6 TMEM168 NUDT4B SYNCRIP SP2 SPATA2 ARMC6 CCNT2 ADAT2 PIP4P2 GTF3C2 H4C4 FLOT2 ZNF766 XRN1 TK1
SEPTIN9 SPRTN MROH8 RBM7 PDE4A MPG PPL FBXO38 WIPI1 NEDD8 MASTL PNPLA3 HACL2 DTX4 SERINC3 C6orf120 LDHA ISL2 WASF1 LUC7L2 CCNK LOC642852 GALNT10 HACE1 FBH1
NTAN1 NFATC3 ZFAND3 GSTA4 SF3B5 PNPT1 ODF2 CHAF1A SNX10 SIAH2 MATCAP2 MARCHF5 RNF20 CTDSP1 NARS1 WNT10B CUEDC1 GSC NOSIP CHMP6 ZBTB44 MAN1A1 C19orf48P VTRNA1-3 RABEPK
PACRG SACM1L SNX27 ZNF436 SRI RRM2B PCCB MAPRE2 GIT2 CCM2 TLCD4-RWDD3 ZZEF1 TRAPPC2B IMP3 TDP2 TXNDC9 AIRIM ETV5 RNF217-AS1 MOGS TRUB2 ZRANB3 KDM6B CIRBP ADGRF3
UTP14C UNC50 CAMP IRF2BP1 SUMO2 CNOT12 ACOT1 TIMM21 CFAP418 OTUD5 C4BPA HMOX1 RDH16 GFER DUSP23 RPS19 HNRNPUL2-BSCL2 C4orf46 CMTM6 ZBTB10 MIR4665 CEP95 DIP2C-AS1 TXLNG DDX59
GLS2 GIN1 PWWP2A MARS1 MARCHF3 SNORD37 ZNF548 ATF1 GYS1 KIAA0232 OPA1 NIPAL3 PARD6A SCNM1 ANKRD16 EEF1AKMT1 ACSL5 NCR3LG1 APOB WDPCP CPEB3 MAP3K1 HOOK2 UAP1 JUND
ARID5A DNAJC11 NSDHL LIG4 HELZ2 ACLY ATP6V1A ILRUN RGL1 ODAD4 TSEN15 OBI1 ANXA7 ICAM4 OGFR MRPL58 TRMT44 OGA SETD3 MYLK3 TDRD10 KCTD16 ARL15 WARS1 SLC25A45
CYP24A1 PHIP CRELD1 ZNF767P SWI5 ELOVL2 CPSF4 RSPO1 SIRPA UQCC5 TAF1D CDCA8 WDR59 RCN1 MIMS1 NDUFA11 ENKD1 NPM2 TRPM7 NEU3 GHITM FBXW7 AHSG CTNS EXOC6B
ECSIT SH3TC1 PKDCC PEX13 CYSTM1 LRRC75B TRIM56 GALNT11 PEAK1 HEATR5A ZNF274 NFE2L1 EPM2AIP1 CRKL FBXL19-AS1 IGFBP4 ASAH1 ARGLU1 MED29 RPS5 MYC ADAP1 CCDC12 IARS1 SLC22A17
VTN RUBCN LYRM1 ARHGEF3 C15orf61 ZNRF1 GPCPD1 PAK1 PPP1R3E TNNC1 MAP3K14 IDS RAB1A SNX33 PYCR2 EIF2B4 ZC3H6 RNF135 STT3B SGPP1 FAM186A PTPRG ERI1 DAGLB POFUT2
ZNF14 MAEL SLC51B ARSB TMEM131 TIA1 DCTPP1 KATNB1 LOC644961 RBM10 PPFIBP1 PRM3 JOSD1 MIR4453 OSGIN1 GPR153 PROKR2 CDIPT FGFRL1 RAB27A CHPT1 SPR MIR760 LINC00313 DAP
MMP11 SESN2 BLOC1S3 PDLIM7 ATP9B FAM120B TRIM71 ARMC5 H2BC15 RPL19 SHF ZNF181 ADAM9 BFAR TMEM259 LONRF1 SERPINB1 DKC1 PHF8 ERRFI1 DCTN2 FAM167A SERPIND1 MITD1 MIR1185-1
MLH1 SOD2 N4BP2L2 SASH1 ADRM1 ABCA11P CHTOP TF P2RY8 NEDD8-MDP1 UBAC2-AS1 SELENOP CCP110 UBOX5 KRT38 DHRS1 E2F2 MSL2 ZC3H12C SLC49A3 SNX17 ORMDL1 IL22RA1 SLC25A51 TMEM72-AS1
TRIM47 CAB39 BOD1L1 PRPF8 CNPPD1 SP140L ATRN CISD1 AKTIP COPG2 INPP5B F7 PPP1R3F ASAH2 DMAC2 WDR27 SLC7A6 ZNHIT2 ZBTB7A COTL1 RAB30 ZNF429 CITED2 YIPF5 BACC1
GDPD5 LAMTOR5 IFT38 ETHE1 CENPN HP AFMID EIF2S2 RPL13AP5 PLA2G15 KLC4 TOX3 FBXO31 TMEM14B ARAP3 MTO1 TMEM184C ZBTB2 KMT5C RPL21 ATP5MC3 PTP4A1 POLI APOC2 NTMT1
RGL3 PSKH1 MIR554 EIF4A1 SACK1G RRBP1 DNAJC22 HNRNPH1 APOC3 ASMTL-AS1 H2BC11 AGFG2 DPP9 NMT1 EPB41 COX6A1 TIMM13 CITED4 AASDHPPT PDXK LOC645513 SERTAD2 MAP3K8 RPL10A EIF4EBP3
DUSP1 FDPS BRME1 SLC20A1 PDE7A TTC38 FNBP4 EMC9 TSPAN31 NIT1 GPX1 VAMP8 CEP68 MIR300 GDE1 PARP8 NR1H4 SLC4A1AP CCNQ TSPAN33 FAM76B ARHGAP24 MIR3191 SPRY4 DDIT3
FLJ42351 FKBP15 CLPB FNTA PSMB3 C5AR1 HAL SMARCD2 PANK2 SMAD6 HAGH CABLES2 AHCTF1 ZBTB14 NAB2 VTRNA1-1 KNG1 TCF12 NOD2 KRT34 FGL1 MMP19 JUNB S100P PHF14
ZNF57 SLC7A11 MAOB TM7SF2 ZNF230 CTBP1-DT MAP3K3 ADCY10 FXR2 DCUN1D3 CALCOCO2 EMG1 COX18 GFM1 OSMR DTWD1 ZNF280A MCRIP1 PLEKHG2 XRCC4 NAA80 SACK1A MACO1 COPB1 MPND
NCOA4 RBM15B GPX7 YWHAB MIR4521 SLC35A1 RPS29 POLR2M ANKHD1-EIF4EBP3 PELP1 KLK10 PHLDB1 ZNF394 SH2B2 ARHGAP21 WASHC5 EFNA1 AARS1 ANKRD11 SMAD3 IST1 ATP6V0C SEC16A ETF1 COX19
PLRG1 PALM3 FBXO48 BRCA1 PGAP2 PRKRA FANCA H3C12 RPL34 PAF1 SH3BP1 RHBDD3 FOXA2 CCT3 GMCL1 TCAF1 NUPR1 MAP1LC3B NT5DC2 CFLAR IFI30 MIR4741 B4GALT1 PHF10 TM2D2
PLIN4 RXRA SPATS2L TMCO6 ZNF669 DNAJA3 TOP1 ZBTB11 SLC9D1 XRN2 SAT2 CWC25 CTH KNOP1 PLEKHJ1 ANXA2R CCDC126 TRIP10 KDF1 JPX CLCF1 ADGRG3 TMEM33 CFAP119 POLG
NDUFS7 ARHGAP26 SLC25A20 SUGP2 CYB5A PTPA SPTBN4 NDRG1 SPNS1 UBE2J1 MALAT1 MIR654 EAF2 LOC643441 POLRMT PUM3 ABCF2 TMEM256 ARIH2 SEH1L ARID4A CAST MRPS16 ABLIM2 HOMER1
NIT2 TSPYL4 N4BP1 ARHGEF12 SEC14L4 ATP5MC1 H4C9 CCT5 C11orf91 CPSF6 GATD1 HSDL2 MRPL46 PRSS3 LARP7 PNN TECR SLC25A15 SLC25A29 PPP6C TRAF3IP2 CNOT9 FGG DLX4 MRPS5
NOLC1 STAG1 MED23 ACTB PELO NUFIP2 PPP1R15A CYP4F3 LTA4H TMEM256-PLSCR3 TNPO2 PRKAB1 MIR181B2 PNKP USPL1 FRG1 LCMT1 MIR3661 DXO MAL2 ANG KNTC1 KNDC1 AXDND1 PRPF38A
ARL8A NUDCD2 PLAAT5 CCDC107 KCTD9 CCDC90B ORAI3 ZNF816-ZNF321P KANSL1L SPOP CCT4 RBM45 ABHD11 RPRD1A RC3H2 DOCK5 SOWAHC RGN LINC00112 EEIG1 ERG28 RNF144B MED13L FAM131A MRPL57
CDNF ASCC3 ABHD6 CANX OGFOD1 TMED5 ASB2 ETFB APEH CLEC16A DRC12 YWHAG PSTK PLCB1 EVPLL LYN MGMT SRRM1 H2AC20 PIGF STRAP SREBF1 SHC3 NUP153 PKM
FBXO27 CYP3A43 JMJD6 LTBR SLC9B1 FGA PDIA4 MATCAP1 SLC7A5P2 DNM2 VCL PHC3 INTS4 RETREG2 APBB2 CHST14 LOC148413 LENG1 HBS1L MIR4727 AGBL5 CTDSPL SH3GL1 ATG4B DYNLT3
DDX42 ZNF805 URGCP COA5 MRPL3 SMOC1 ITGB3BP GPRC5C PARP2 FASN SLC34A2 TATDN3 TSFM MOCS3 H2AC6 PIP4P1 TRMT1L USP36 MOSMO POLR1C MORF4L2 C2CD3 P4HA3 SEPTIN6 SPATA2L
C9orf163 NEAT1 ZFP91-CNTF CYREN MRPS21 SQOR CDKL4 MIR181A2HG ARMC8 PUSL1 GLTPD2 SLC43A2 LIN37 PREPL FOXF2 ASB3 LOC100287042 FAM177A1 STXBP2 TRAPPC14 AGPAT1 AASS LCLAT1 PCBP1-AS1 DYM
FXYD1 C2orf76 PALMD IMPDH2 ACSS2 REV3L CARHSP1 DCAKD THUMPD1 GTSF1L UMPS TTLL5 KMT5A TRMT10B POLE3 HECTD1 ATG5 ST3GAL1 RAD9B RNF185 ZNF436-AS1 ASNSD1 HMBS YIPF3 MIS18BP1
ZNF445 TMEM170A FAM193B EIF5 SARS1 TMEM167A ISOC2 CDC7 CCDC174 BUD13 STC2 NRDC SREK1 PLPP6 PSMD5 MIF4GD PITRM1 RNU4ATAC XYLT2 TRPM6 MRPS30 VASN EXOC3L4 PPP3CA-DT SLF2
POLR1H BARD1 NTHL1 TEPSIN RAB7A TENT4B ADAMTSL4 SLC17A2 RUVBL2 RSU1 NUDT5 SQLE CCDC18 ITGA1 N4BP2L1 TET1 NCAPH2 ID2 HDAC4 FTX PCBP1 SMARCA5 RAB8B MIR3143 HPX
CA5A LINC03033 PRM1 MIR3178 PDAP1 CYB5D2 IPO11 SELENOI PTCD1 FGD4 UGP2 MIR4663 GPATCH3 CD274 MIR602 GSPT1 KRABD4 C22orf31 MCAM SLPI CRCP METTL26 APPBP2 FST GABARAPL2
ADH5 SERPINA6 NDUFB6 MMP15 TCERG1 SLC39A14 ARF1 BORCS5 GPT2 CHMP1B MED28 SSH3 CCDC146 TPRA1 MIR1915HG DHPS CETN2 MC3R MIR4257 HTR7P1 IRF2BP2 MKRN2 TIMM44 POLR3G FADS1
CD248 BORCS7-ASMT YIF1B SIRT1 FAM227B PARL SEC62 SLC25A32 PNPLA2 TRAM2 PSAT1 ABHD10 SULT2B1 VAMP5 SLC45A4 CTDSP2 MDC1 UBR4 CTSD LOC100506746 LATS2 GORASP2 PPP1CB APOA2 DNAJB11
ZNF501 NUP98 SPI1 RASSF8 CNPY2 ZDHHC4 SULT1A2 GABPB2 ZCCHC8 SERPINA11 DNMBP-AS1 GLYCTK CKS1B DESI2 MPV17 ZEB1-AS1 WBP4 CXCL2 IFT122 DCAF11 PEX16 RAB5B LINC00242 PCNT LRRC27
LOXL1 C11orf65 CAMK2D AP4S1 BCAT1 MLLT10 MTHFD2 ZNF497 HSPD1 ILF2 USP22 DDI2 TRAPPC6A SMIM14 DUSP16 TMEM160 ARIH1 IMMT ETNK2 NQO2 FGFR2 FRAS1 COQ4 TINAGL1 TOB2
VAMP1 ATXN1L GPATCH1 HSPA8 TMEM116 CAMK2N2 RNF139 H2AC15 FAM169A RAB33B VNN3P ABHD14A CAMKMT ABCA15P NDEL1 RALGAPA2 C2CD5 FRMD8 PALS1 JMY ANGEL1 OCIAD2 PHF20 NR1H2 ATG9A
ARMC10 CRAT ZNF414 MTARC2 RBBP5 TOMM5 RAD21 RAB3IP DMXL1 SERPINB9 OSGEPL1 YAP1 MLXIPL UBQLN1 VSNL1 MFAP4 NT5DC3 ZFAND4 RORC B3GAT3 KIF20B MRPL44 PLD1 SLC23A1 CLK1
LOC157273 P4HA1 SLC25A28 KCTD7 PIK3R2 IL6R ZBTB1 PAQR7 ZNF638 PGC MIR3692 PKP4 ERLEC1 SNTA1 ADAR NUDT7 SHTN1 EIF5B TBC1D2B SNORA48 METAP1D MDM4 NECAP1 LOC100286922 UVSSA
DDRGK1 ADH4 LOC643339 PLEKHH3 HPD H2BC12 CCL20 RNF114 GALE UBE2D4 TMEM69 B4GALT2 PEX19 RNASE4 RNF5P1 RAD23A ARHGEF11 ANP32B GOLGA2 SLC1A4 TMEM41B DCUN1D5 METTL25 DLEU1 MST1P2
ZNF2 C21orf58 F2 EIF2AK3 GSTO1 FLYWCH1 NIFK RHOB PDCD4 MIR376A2 ASB16-AS1 PPP2CA FZR1 PTPN12 ANGPTL8 TESK2 KLLN POT1 CELSR3 RPL26 KRT23 USP49 ELMOD3 RANBP10 MYPOP
ANXA4 UGT2B4 TCF3 SLC25A33 MOB2 PTRH2 IL27 PRC1 ZNF598 R3HDM1 VPS4B SLC7A2 UBFD1 OTUD6B XRCC5 RHOT2 SEPTIN10 TRIB3 TNFSF14 IFITM2 AREL1 OMA1 DBP TRNP1 BTG1
DDX11L2 EID1 PRR13 PSMD9 OSBPL6 TRIM15 LDLR SLC25A4 UBN2 CCDC47 SLC67A1-AS TRUB1 TBL1X MIR4754 IL1R1 RAP2B HPN HCG11 DHCR7 SWT1 TEKT1 SYNGR3 EARS2 HEPACAM GTF2I
SLTM STK17A ASCL2 FMC1 ANKRD2 AURKB ESRRA NUMB ASGR1 SREBF2 ATAD3A IFNGR1 RARA LMNB1 NAGPA PHTF2 RHPN1-AS1 NAPA ANKZF1 ZFP69B ZNF48 ZNF391 APOLD1 NPAS2 PFAS
MPV17L2 CDC42SE1 TRAPPC5 SLC5A11 ARNT BCAS2 SETD7 TMEM190 TBC1D13 PYCR1 CARD9 SLC2A4RG SDR39U1 EIF4EBP1 RPL9 ZCCHC3 RNF123 CBR4 TNFAIP3 LOC284798 NT5DC1 MT1F CCDC86 SKIC8 PPP1R9A
FUT2BP INHBE CTSC ARPC5 ANKRD53 STK40 TENT5A TRAF2 RPN1 ECPAS MSL1 RFX1 EGLN2 GGCT MARF1 FAHD1 GGNBP2 TPT1 HDGF SNTB1 SCAF1 HSPE1 REXO4 TRIM33 KLHL30
FANCI LOC653160 REEP6 GRK3 RAB11A IQCK RPS19BP1 LINC00862 CDC6 MED30 TMEM52 FITM2 TMEM120A BKGD KLHL18 MIA2 UNC93A ABCC11 PCF11 PERP SNORD1C HSD17B11 MLLT11 MIR4423 MIR3160-2
GPATCH11 ATG7 SLC20A2 ZBED3 TSN SLC25A43 LOC643770 RNPS1 ERBB3 ALG13 LZTFL1 ARRB2 COASY GDF7 VILL CES1 AGAP1 RTN4 MON1B OCEL1 PKNOX1 NADK2 PRSS33 MIR1539 IFNAR1
CNOT1 CYP51A1 TMEM248 ISOC1 BORCS7 GPT NSMCE1 PPP4C TLR6 NAAA CMC2 KLF6 TRIM25 SNHG7 C16orf86 TSC2 GM2A FAM234A HNRNPA3 NEK6 RFK ING3 RANGAP1 TMA7 TBC1D24
LOC100289230 CTR9 HMG20A LMO4 PARP4 ZNF547 ROCK2 SNORA21 PRM2 CEP70 WBP2 KSR2 HIVEP2 AMD1 FAM219B LYRM7 LPGAT1 TMEM268 NAXD FFAR4 CAPS2 ACOX2 CDCP2 PI4K2A TMEM14A
MIR345 RHEB IWS1 LOC153684 SENP7 MRPL15 NADK RNASE2 SLC16A9 FBXO32 ETV6 HJV PAFAH2 SP5 MEF2B SF3A2 PEG3 CEBPB CEP63 HES4 IFT52 SCLT1 P4HB ZBTB25 SKA1
ATAD5 H2BC21 B3GNT1 RBM42 HINT1 LOC256880 TUSC2 DIO1 IRAK4 RALGAPB MTF1 MCOLN1 FANCL LINC00111 EPRS1 SHBG HMGN4 SNHG29 SH3PXD2A DHRS12 PRDX4 RAN RNU6ATAC GPBP1L1 MAT1A
ZGRF1 TBC1D17 SERPINE1 TTYH3 HIPK3 P4HTM AFG2B MIR4453HG FAM53C CALM2 PIP5KL1 METTL23 P2RX4 COG5 VMO1 CGNL1 AATF CCDC9 NOP2 RP2 HERPUD2 CLDN12 EEF1A1 COMMD9 FUT5
TAX1BP1 AZIN2 DDIT4 ANXA9 MIR3160-1 MYO9A BLTP3A ALG3 IER3 RPL23 ECE2 GOLT1A NCOA7 PRCP FRRS1L ZFP91 SPAG9 FZD4 S100A13 IFT54 KIF9 POLR2L PNP MGME1 MBIP
ALDOA FAM181A-AS1 MIR549A SRPK1 PXT1 TCTA TPK1 TCEA1 UBE2B NAA30 DENND3 AMACR RPS6KB2 STAU2 MRC2 SLC30A10 ALLC NSUN4 HEG1 SPOCK2 ZNF114 SLC9A1 VEGFA RSRP1 RBP4
WHAMM RPIA FASTKD3 FOXO3 CDC42EP4 ZNF526 REV1 RHOA RWDD1 WRNIP1 CEMP1 CRYM TEN1 PPP6R3 C1GALT1 DAZAP1 GPALPP1 DNAJC5 ZFAND2B LINC00229 SARDH TMEM60 TRMT11 CIPC LAPTM4A
C4orf33 EDEM2 ZNF444 NDUFS4 CYP27A1 DDX52 SULT2A1 GEMIN5 MRPL2 NFKBIB CCNB1IP1 CENPU LPIN1 PGM1 AAMP ATP5MC2 MIR3651 UBXN10 NAB1 NISCH RNASE7 H2AC21 ZNF750 SBF2 SCN8A
ITFG2 LPXN TEN1-CDK3 DIS3L2 CLUH LYSMD1 DDX19B GOT2 LONRF3 NUP35 LOC100422737 LOC100506368 RNF39 ANKHD1 AP1AR DPM1 MBD4 PBLD MIR3939 ZDHHC5 PRKRIP1 TFIP11 EXOC8 COQ7 PHLDA3
PRRG4 DNAJC19 CTDP1 DOC2B MAK16 ITGAL ATG3 GLIS3 AIFM2 CHCHD5 FKBP9 PARN GPHN PIM3 FBLL1 ETV4 COQ2 IDH1 MKNK2 RCE1 MEIS1 FANCF POLR3A PUS7L PHF21A
SUPT7L GABARAPL1 GFUS TRAF3IP2-AS1 FOXQ1 HMGN2 CC2D1A ZNF571 VTRNA1-2 BHLHE40 NR1D2 LINC00254 LTV1 AGO3 HSD17B1 LOC100507053 FBXO22 ZKSCAN5 TPGS2 MDH1 SNORA84 APLF MGAT4A SMC5 C18orf32
PANK1 NPHP1 HACD1 NHP2 MYORG SLC33A1 IL23A MIR200C NSMCE4A SMAD1 HNRNPU SLC27A4 PRKACA UBE2F-SCLY EPC2 CUL2 LOC100507091 WDR90 ORM1 CDS2 ALDH18A1 TXLNA OSM RPL31 RAB34
USP3 CBS ASB13 COX5A NRIP1 RNF149 BBS1 F5 TMEM9 TSNAXIP1 CNKSR3 ANKRD10 RPN2 RHNO1 HNMT MIR141 VMP1 DLX1 HDIP1 TDRD7 NDE1 HEATR5B ZNF101 CA8 SNORD104
ZNFX1 UBB ZFP36L2 HSPE1-MOB4 CDC40 SPIN1 CCDC122 ZNF641 ETNK1 NUDT21 NUCB2 NAA50 EIF2S3 INF2 PPP1R27 PTPRU THRA RAB39B C3 LAP3 KLHL24 KIFBP POLQ TAF4 C18orf63
UBR2 H2AZ1 SELENOS LENG8 MIR3188 PTPN11 HNRNPUL1 TIMM22 ARID5B AGTPBP1 KMT2E LONP2 IER3IP1 ECH1 CLK4 TTC28 RNF7 BLVRB LOC100131496 ANKRD13D MANSC1 TFB1M ZNF81 NFIL3 GPAT3
HSBP1L1 ACOX1 PHPT1 CHEK1 HSPA9 MINDY4 KLHL12 PRSS41 CCDC159 RAD23B NSUN5 E4F1 GNB4 PPFIA3 ARMC12 MIR1908 PRODH2 SNX21 SUPT3H HPR H2BC13 FBXL18 PPIG AP3B2 SLC35A5
EWSR1 MIR638 IL4R WDR25 ATP11A WDR74 SYF2 PSMB4 MIR484 PMS1 RNMT NFKBIL1 ATPSCKMT C1RL-AS1 FBXL19 SERPINA7 EBPL COQ5 LRIG3 MELTF POLR3H ENPP3 KEAP1 PNPO COX8A
BCRP3 RBM39 CCDC71 MUSTN1 KANK4 ATP5ME NFIA CDC42BPA ZNF816 ABHD1 MRPS31 MRPL19 SSBP1 SORL1 CDK5RAP3 TBCCD1 RPL38 ACOT13 LDLRAD1 MSANTD3-TMEFF1 GSR TSPAN7 DDX5 VAX2 ABCC3
DUSP6 POLR2D VMAC MTRR PTGDR2 FBXO15 AFAP1L1 LRG1 BYSL LOC100507564 ATP6V0A1 SIRT2 HLCS COX11 SAMD4A TMEM183A CCNP UBE4A MOSPD2 SLC22A31 ZBTB24 TXNDC11 ACP1 CARS1 TOM1L2
DRAM1 RFXAP CXXC1 ALDH4A1 RBMS1 GNMT MAPKBP1 ZNF706 WDR43 BST2 NUP58 ATP1B1 SNORD49B LACC1 FAF1 DDX20 C16orf89 TARS1 DCUN1D2 H4C8 DGCR8 MED1 CTBP1 EEF2 SEPHS1
NKD1 ZMAT2 INKA2 MIR3154 NDUFB11 FNDC4 NUSAP1 NEDD4L LOH12CR2 CDCA2 FOXN1 HGD IDI1 SNRPG ELOVL6 SLC35D1 RTKN CSDE1 MBD6 HAPSTR1 RNF43 FN1 UBE2K CEP78 RSBN1L
IL17RE RNF24 AP1M1 SNORD42B ABT1 TMEM14C PER1 GALT ALG1L1P STMP1 TOMM40L MIR145 TMEM63A VWC2L MED20 XYLB AAA1 PCK1 PLXNB1 CLGN LOC647323 MAF SHMT2 STK32C FDXR
MTRFR FLJ21408 TRIM32 MRPS15 C1RL CHD8 INCENP SMARCC2 CYP4V2 MIR3925 AGGF1 TTC21B LOC100190940 SNORA17A SDHAF1 DPH3 HMGA2 PRRG2 SLC15A2 ABHD14A-ACY1 BCL6 SUMF2 GFOD1 SEC23A RSL24D1
HSD17B7P2 AFF1 RPL21P28 LAMB3 VPS37C SPRED1 CHST10 MORN4 ABHD14B UBXN1 SWSAP1 RABIF RPPH1 MRPL55 CCNL2 KNL1 OPN3 DBI THAP4 LGR5 FAM180B CAMK2G STX1A MIR3190 SCARNA27
NR0B2 FRA10AC1 FCF1 OSBPL11 MIR3610 CXADR ZNF224 ACTA2 MIF PSMB1 AKT1S1 SMIM20 SESTD1 SEC24B-AS1 RIPK2 TMEM222 ZNF772 RAPGEF1 GOT1 ILF3 ANGEL2 SNORA50C RASSF9 HMMR TTI2
SLC25A18 PPTC7 SHPK CCNL1 RNASET2 CEBPG ESRP2 ZEB1 NOP58 LOC441204 CCDC38 PRMT3 FAAP20 AGT PIP5K1B MYH10 ALG10 OGDH ABRAXAS1 DNAJB3P COQ10B RIN2 SMARCA1 TNFSF4 SH3YL1
STAT6 CEP162 POGLUT3 ALDH3B1 TMEM106B ISG20 IGF2R HIRIP3 HDAC11 STAR MIR3148 DEFB1 SEPTIN2 NUCLEOLIN TYMP KCTD20 PPP6R1 SMU1 PRPF3 OAZ1 IRF2 XPOT CSNK1G2 CNOT8 FEM1B
TRMT10A MSMO1 SIN3A LOC100128164 PATL1 SEC24A MMAB MNT SNTB2 STARD4 THRAP3 GPX4 PTGR1 TMEM202 APOC1 STPG1 GTPBP2 ERCC5 INHBC AVIL FNTB CSTF1 MIR4757 UBP1 NXT2
ECI2 CATSPERZ RDH11 FOXN4 MAP4 SLC22A4 ITGAE H2BC4 EIF4B BANP ARIH2OS PARD6B MPV17L TERF2 HES7 ASGR2 LINC00324 TFAP4 SNURF BEST4 DLEU2 ALS2 SNORD68 GAST SMIM13
ADAM17 FOXD2 VHL MCL1 CSF3R HDLBP NFKBIA CTC1 SNORA67 MIR376C MON1A LRP2BP MTMR4 GXYLT1 PPP2R5A NSMCE3 PFDN2 ZIM2 BDP1 PLK3 USP37 MIR4479 CTCF KIF18B FAXDC2
MAP2K1 RPL13A AGER USP43 YARS1 PLIN1 POLR2E MISO1 C11orf71 HERPUD1 C9orf43 GMPR2 METTL9 LIPT2 ANAPC13 NUFIP1 PBOV1 MIB1 CDC42EP1 VKORC1L1 RILPL2 MTTP MAPK6 CAT RNF113A
DGUOK GADD45A VPS29 CASC3 TMED2 CD302 HYAL3 SRSF7 MRPL30 TPRN PCDHA11 SLC17A5 LRRC59 MIR3193 OGFOD2 MAGOH METTL5 MTUS1 SMG8 SLC31A1 TMBIM4 CCDC9B CCNA2 SHC1 PTTG1IP
TRIB1 CYCS GET4 OR6A2 PTEN NOP53 FBXL13 ID1 TLE1 MBLAC2 MIR146B TSPAN1 PIGG NOP9 GGCX TMEM183BP SLC41A3 PCGF5 HNRNPH3 ATXN1 PUS10 BRD10 TSACC BRD4 TMUB2
S100PBP RSRC2 HDAC5 MIR376A1 DHCR24 RPS24 PCBP2 FANCB SETD4 OLMALINC MAN2C1 SUPV3L1 MIR4309 TIMM50 DRC8 CEP20 CHMP4C TXN PTPRK CIMIP5 GCH1 PRMT5 GNB1 FHOD1 UBAC2
ETFDH SRF DCAF13 ATP6V1G2 DRC3 BLCAP PPP3CA EIPR1 ARSD DHX37 SLC36A4 GBE1 SFR1 ENSA SLC5A5 SLC38A1 NCK1 ABHD13 SLC25A11 DIRAS3 SOBP NFX1 CHD2 SCAND3 INO80E
ALDH2 PDP2 ORC1 PER2 CDC14B CCDC59 SAR1A ZNF518A MIR3649 COX20 PRR5-ARHGAP8 HEPN1 MYL6 TTC9C LYPLA1 PTP4A2 NINJ1 TNFRSF10B HNRNPUL2 EIF4EBP2 MVK ATAD2 CHCHD1 TRMT61B FYN
TNFRSF1A IGDCC3 ZNF217 HINT2 MRPS17 PNKD FNDC11 OIP5 KBTBD7 ORC5 DNAJB12 PFN1 HLF SGTA LASP1 BICDL3P FLJ37201 SKIDA1 DIXDC1 MDM2 EPAS1 MIR639 RPL24 FEM1C FOSB
RBPJ XBP1 HSPA14 RNF145 MARK3 UBLCP1 ARHGEF28 LINC00467 SNORD35B ARHGAP22 TIGD2 OSBPL2 TRAPPC12 HNRNPC THAP12 VLDLR LOC400548 YME1L1 TBCD

Gene set: CEBPB_HepG2_hg19_4
